Organism: Macaca mulatta
Source: Gene Ontology annotations
Aspect: biological process
Evidence codes: IEA electronic annotation

Genes annotated directly (1):
- AXL (AXL receptor tyrosine kinase): involved in, IEA

Further genes annotated to more specific terms (169):
A0A1D5QFT2 A0A5F7Z9Q7 ADAM10 ADAM17 ADGRG3 AIRE ANXA1 APP ARID3C ASCL2 ATF2 ATM ATP11C BATF BATF2 BATF3 BMP4 BTNL8 CAMK4 CCR7 CD28 CD3D CD3E CD3G CD4
CD79A CD79B CD8A CDH17 CEBPG CHD7 CR2 CSF2 CSF3 DCAF1 DCSTAMP DHRS2 DLL1 DLL4 DNAJB9 DOCK10 ENTPD7 EOMES EZH2 F2RL1 FADD FLT3 FLT3LG FNIP1 FOXN1
FOXP3 GAS6 GATA3 GLI3 GPR183 GPS2 ICOS ICOSLG IFI16 IFNG IKZF1 IKZF3 IL10 IL12B IL15 IL21 IL2RG IL31RA IL33 IL33R IL4 IL40 IL6 IRF2BP2 IRF4
IRF8 ITK JAG2 KAT7 KIT KLRC1 KMT2A LCK LEP LEPR LFNG LMBR1L LOC106996466 LOC719262 LRRC8A LY6D LYN MEN1 MFNG MR1 MS4A1 MTOR MYB MYH9 NFIL3
NHEJ1 NOTCH2 NPM1 NR3C1 NRROS NXPE3 PBX1 PDE1B PDP2 PHF14 PIK3R1 PIR PLCG2 POU2AF1 PRR7 PTCRA PTK2B PTPRC QKI RABL3 RAG1 RAG2 RELB RHOA RHOH
RIPK3 RORA RSAD2 RXRA SEMA4A SHH SIRT1 SLAMF6 SLC39A7 SMC2 SMC4 SOCS1 SOX13 SOX4 SPI1 SPN ST3GAL1 STAT4 TAOK3 TBK1 TBX21 TGFB1 THEMIS THOC5 TMEM98
TNFSF13B TNFSF8 TOP2B TOX TPD52 TRAF3IP2 TREM2 UBD UCP2 USP44 VEGFA VPS54 YY1 ZAP70 ZBTB46 ZBTB7A ZBTB7B ZFP36L1 ZFP36L2

GO term: mononuclear cell differentiation
The process in which a relatively unspecialized cell acquires the specialized features of a mononuclear cell.
Identifier: GO:1903131
Parent terms: is a leukocyte differentiation
Child terms with annotated genes: lymphocyte differentiation (133); monocyte differentiation (9); macrophage differentiation (20); dendritic cell differentiation (19)
